# γδ-T cells, Immune_plus

Organism: Homo sapiens
Source: ScType database
Tissue: Immune_plus

Expressed markers (31):
CCR6, CCR7, CD2, CD247, CD25, CD27, CD3D, CD3E, CD3G, CD45RA, CD52, CD6, CTLA4, DAPL1, FOXP3, GZMB, IL2RA, IL7R, ITGAM, LCK, LTB, PTPRC, SELL, SHISA5, THY1,
TNFRSF8, TRAC, TRBC2, TRDV2, TRGC1, TRGV9

Markers expected to be absent (2):
CCR7, SELL
